Gene set: Measles morbillivirus nucleocapsid protein (gene: N)
Species: Homo sapiens
Database: Enrichr library Virus-Host PPI P-HIPSTer 2020
Set type: human proteins that interact, or are predicted to interact, with a virus or viral protein
Resource: http://phipster.org/

Genes (9):
GGA1 GGA2 GGA3 HGS STAM STAM2 TOM1 TOM1L1 TOM1L2
